# GO0050764 regulation of phagocytosis

Organism: Homo sapiens
Source: miEAA, miRWalk GO mature

microRNAs (14):
hsa-miR-142-3p, hsa-miR-185-5p, hsa-miR-192-5p, hsa-miR-196a-5p, hsa-miR-215-5p, hsa-miR-223-3p, hsa-miR-32-5p, hsa-miR-324-5p, hsa-miR-331-3p, hsa-miR-615-3p, hsa-miR-877-3p, hsa-miR-92a-3p, hsa-miR-96-5p, hsa-miR-99b-3p
